# THAP4 (THAP domain containing 4)

Organism: Homo sapiens
Source: ChEA3 tissue library, endocrine glands
Content: genes co-expressed with the factor in samples of this tissue

Co-expressed genes (300):
SLC39A1, PPP1R26, CANT1, HPS6, DENR, HNRNPAB, NRSN2, MED16, FTSJ3, MAGEE1, BCAR1, SORBS3, TGFBR3L, PRRC2A, REXO4, PTPA, KBTBD4, ACTN4, SMARCD1, EPOP, DCTN1, ASIC1, FLII, RAB11FIP5, SMKR1,
SH3KBP1, FAM86JP, FAM171A1, DGKQ, RASSF7, ZNF768, SCRN1, LZTS1, ARF3, RTKN, TNIP2, S100A11, MCIDAS, MICALL1, NUCB1, PPP1R11, CTPS1, TSSK5P, SNPH, TMEM185B, SLC4A2, SLC52A2, CRIM1, CCDC86, LRP10,
TGFB1, CA11, PLEKHF1, MAP4, NCKIPSD, FZD2, CENPS, GSK3A, SLC35A4, TMEM240, VARS1, TIGD3, RAB6B, TTC27, BAX, MAEA, ZBTB22, VMO1, PTMS, IKBKGP1, CIZ1, WWP1, NFIC, PTPN23, SRM,
TAF6, PARP3, EEIG1, SLC7A8, PROSER1, PSMD3, HIRIP3, TEAD2, SHMT2, RXRA, PCNP, ZNF696, GNB1, DAG1, CDK16, GLTPD2, GTF2F1, YKT6, FIZ1, AFAP1, CADM4, ASPHD2, TMEM127, CCAR2, CENPB,
RPL8, HMGXB3, ACVR1B, TMEM250, YWHAE, CTA-253N17.1, DAXX, SHB, SCAF1, MAF1, RETREG2, PKN1, RP13-608F4.5, CBX6, CAPG, MYO1C, AP1B1, PARP1, WNT5B, ZNF575, GATA3, CRACD, FOXL2, TAF15, SPR,
CDIPT, TRIM47, NLGN2, EFNB3, HSFX1, PVALB, IPMK, TMEM184B, MICOS10-NBL1, DSG2, IARS2, LEPROT, DENND1C, PAX1, SIX1, ZNF784, PACS1, ALCAM, ZC4H2, LYNX1, ZNF598, PIP5K1C, TSLIG3A, DND1P1, SCMH1,
SMC1A, CAPN2, GREM2, SH3GL1, CPTP, ANKRD52, ATP5PBP5, HNRNPD, CHST14, MYO5A, HDGF, DMTN, EIF2AK1, CHRNA4, FOXO3B, NAGA, SMARCA4, ZYX, DNMBP, CAPNS1, ARTN, GAS2L1, SCAMP5, PPP6R1, BCL2L2,
TNIP1, PCDHAC2, ABHD8, PDGFC, TRIM28, NDRG1, RP11-603B24.2, ADAM23, MAPKAP1, KRT80, PPM1H, PRR14, TEAD3, PGRMC2, RP11-27I1.6, LACC1, TMED9, SREBF2, FAM27B, RAB19, ANXA11, GPKOW, METTL13, CBX1, PPM1G,
ROR1, EZR, ALOX12B, LRRFIP1, NAA20, U2AF2, SEPTIN3, ARL6, TLNRD1, TFE3, SPINDOC, CSNK1G2, RAC1, SLC25A23, SMAP1, ZBTB12, ZNF865, ETS2, DIAPH1, GAR1, DNAJC14, UPF1, PRRT1, FAM107B, PCDHAC1,
HSPB8, ENTREP2, CASR, FCF1P2, MIIP, HMCES, GMIP, HSF1, KIF1C, LRRC61, PNPLA6, CISD1, PXN, HCG4P3, DNTTIP1, PKP3, SMARCB1, MADD, OSGIN2, PRKCSH, KDELR1, SERINC2, CHDH, MLF2, RP11-435F17.3,
HCG4, DIRAS1, CNNM3, GPI, SEC61A1, TMEM121, ABLIM3, ESPN, PDE4A, NF2, PGAP4, KIF13B, CHN1, ACTR1B, TAB1, CRB3, WDR45B, ANXA7, DCAF12L2, FBLN1, FOXJ2, EPN3, MSX2, EIF3C, SLC25A11,
PREP, RPS3AP6, ARHGDIA, HABP4, TRPV4, PARVA, ZNF664, MBOAT7, SNORC, CPLANE2, PRLR, CYB561, RAB35, SDF4, KHSRP, TNK1, RFXAP, SIX2, BSPRY, RNF187, SLC25A10, TINF2, RHOV, DDX54, H1-0
